autosomal dominant dyskeratosis congenita 3
Homo sapiens, Rat Genome Database disease ontology annotations

A dyskeratosis congenita that has material basis in an autosomal dominant mutation of the TINF2 gene on chromosome 14q12.

Identifier: DOID:0070018
Synonyms: DKCA3
Parent terms: is a Autosomal Dominant Dyskeratosis Congenita
Evidence codes: IAGP association of genotype and phenotype

Genes annotated directly (2):
- TINF2 (TERF1 interacting nuclear factor 2): IAGP from ClinVar; IAGP from OMIM; IAGP from ClinVar PMID:18252230; 3 more
- TNXB (tenascin XB): IAGP from ClinVar PMID:25741868
